GO term: regulation of synaptic vesicle exocytosis
Species: Xenopus tropicalis
Database: Gene Ontology annotations
Description: Any process that modulates the frequency, rate or extent of synaptic vesicle exocytosis.
Identifier: GO:2000300
Parent terms: is a regulation of neurotransmitter secretion; is a regulation of regulated secretory pathway
Regulates: regulates synaptic vesicle exocytosis
Child terms with annotated genes: negative regulation of synaptic vesicle exocytosis (3)
Aspect: biological process
Evidence codes: IBA biological aspect of ancestor

Genes annotated directly: involved in, IBA (12):
dtnbp1, LOC100497338, rims1, rims2, rims3, sv2b, sv2c, syt1, syt13, syt2, syt5, syt8

Further genes annotated to more specific terms (3):
- fmr1 (fragile X messenger ribonucleoprotein 1)
- rap1b (RAP1B, member of RAS oncogene family)
- rap1a (RAP1A, member of RAS oncogene family)
